# candesartan

Organism: Homo sapiens
Source: DSigDB
Evidence: text mining of abstracts

Genes named with it (35):
- FN1 (fibronectin 1): PMID 22326534, 21997900, 21915376, 21788604, 23376562, 20554645
- ACKR5 (atypical chemokine receptor 5): PMID 24343720, 20490358, 20490358, 21175613, 19959167, 23365721
- SERPINB2 (serpin family B member 2): PMID 20470302, 20589392, 20589392, 21814211, 21814211, 22549281
- ALB (albumin): PMID 22476230, 20404743, 22170010, 22571446, 21796123, 24600204
- NR3C2 (nuclear receptor subfamily 3 group C member 2): PMID 22200488, 23509081, 21282553, 22543082, 22543082, 21951301
- ANG (angiogenin): PMID 22674027, 23097470, 21474964, 20639217, 20724906, 24647710
- PPARG (peroxisome proliferator activated receptor gamma): PMID 22543084, 19906946, 22948091, 20823643, 23738781, 22356806
- DECR1 (2,4-dienoyl-CoA reductase 1): PMID 20580712, 21107329, 20436217, 22421905, 19864959, 22129514
- TNF (tumor necrosis factor): PMID 21124781, 20490358, 20625108, 20888078, 23365721, 20187933
- RHO (rhodopsin): PMID 21228384, 21309844, 22200488, 22543084, 20852029, 20164447
- BEST1 (bestrophin 1): PMID 22265056, 21224459, 21296780, 21284790, 21225239, 21786364
- AGT (angiotensinogen): PMID 23501135, 23318501, 24519206, 23376812, 20507873, 23097470
- AGTR1 (angiotensin II receptor type 1): PMID 19903833, 24101294, 25023539, 24343720, 22494993, 23707993
- HSD17B4 (hydroxysteroid 17-beta dehydrogenase 4): PMID 20860416, 20016523, 21778597, 20160654, 23613831
- VCAM1 (vascular cell adhesion molecule 1): PMID 23566285, 20810455, 23738781, 23738781, 23034088, 23034088
- ACE2 (angiotensin converting enzyme 2): PMID 22187625, 22289845, 22120037, 20616569, 21956196
- VEGFA (vascular endothelial growth factor A): PMID 21912702, 21912702, 24997481, 24681872, 23211364, 21904593
- LEP (leptin): PMID 21287150, 23876211, 23365721, 19059660, 22234465
- SHBG (sex hormone binding globulin): PMID 22406464, 22241950, 24326992, 20860416, 23885792, 21831438
- CBL (Cbl proto-oncogene): PMID 22892395, 24793312, 22253423, 24316465, 21514293, 22642771
- MMP9 (matrix metallopeptidase 9): PMID 20388376, 21494127, 22326534, 20625108, 24194350
- MAPK3 (mitogen-activated protein kinase 3): PMID 21997900, 20535114, 19959167, 19961928, 19948989, 24699426
- DUOX2 (dual oxidase 2): PMID 22189567, 21256551, 20696982, 22320898, 22986582, 23045456
- KNG1 (kininogen 1): PMID 21937997, 24326391, 21115072, 22549281, 20164447
- IL6 (interleukin 6): PMID 23566285, 21124781, 20075928, 20075928, 20625108, 21175613
- DIANPH: PMID 23352346, 20960021, 21415922, 23245807, 19906946, 24793984
- ABCA1 (ATP binding cassette subfamily A member 1): PMID 20562518, 20927110, 23045456, 19959167, 20187933, 20187933
- AGTR2 (angiotensin II receptor type 2): PMID 22157261, 23211364, 19907343, 21846363, 20386492, 20580712
- ACE (angiotensin I converting enzyme): PMID 22100194, 20063032, 24326391, 21296780, 22189567, 21225239
- PNPLA3 (patatin like domain 3, 1-acylglycerol-3-phosphate O-acyltransferase): PMID 22071433, 21432858, 23876211, 20823643, 20505674, 23034088
- PLAT (plasminogen activator, tissue type): PMID 21694683, 22549281, 21179101, 21179101, 24378346, 24194350
- TLR4 (toll like receptor 4): PMID 24343720, 24343720, 25032856, 25032856, 24378346
- INS (insulin): PMID 22508711, 22399858, 22703472, 20979831, 21690476, 20467177
- HBB (hemoglobin subunit beta): PMID 20869392, 21904593, 21818547, 21802905, 24500381, 20075928
- ISYNA1 (inositol-3-phosphate synthase 1): PMID 20852029, 20386492, 20625108, 21926585, 25032856, 20187933
